Organism: Mus musculus
Source: miEAA, miRTarBase mature

microRNAs (2):
mmu-miR-706, mmu-miR-494-3p

microRNA set: Mkrn3
